Compound: lurasidone
Species: Homo sapiens
Database: DrugCentral

Targets (6):
- HTR1A (5-hydroxytryptamine receptor 1A): pKi 8.195; gpcr
- HTR7 (5-hydroxytryptamine receptor 7): antagonist; pKi 9.305; gpcr
- HTR2A (5-hydroxytryptamine receptor 2A): antagonist; mechanism of action; pKi 9.328; gpcr
- ADRA2C (adrenoceptor alpha 2C): pKi 7.967; gpcr
- ADRA2A (adrenoceptor alpha 2A): pKi 7.39; gpcr
- DRD2 (dopamine receptor D2): antagonist; mechanism of action; pKi 9.003; gpcr
